Curated Gene Ontology annotations of one organism
Evidence codes: IDA direct assay; ISS sequence or structural similarity

generation of precursor metabolites and energy (biological process, GO:0006091)
- Veis_2709 (L-lyxonate dehydratase): involved in, ISS

glycerol metabolic process (biological process, GO:0006071)
- glpK (Glycerol kinase): involved in, ISS

periplasmic space (cellular component, GO:0042597)
- Veis_3954 (Solute-binding protein Veis_3954): located in, ISS

L-lyxonate dehydratase activity (molecular function, GO:0140356)
- Veis_2709: enables, IDA PMID:24831290

glycerol kinase activity (molecular function, GO:0004370)
- glpK: enables, ISS

transaldolase activity (molecular function, GO:0004801)
- tal (Transaldolase): enables, ISS

Organism: Verminephrobacter eiseniae EF01-2
